Disease: Meier-Gorlin syndrome 8
Species: Mus musculus
Database: Alliance of Genome Resources disease annotations
Description: A Meier-Gorlin syndrome that has material basis in compound heterozygous mutation in the MCM5 gene on chromosome 22q12.
Identifier: DOID:0080255
Synonyms: MCM5-RELATED CONDITION; MGORS8
Parent terms: is a autosomal recessive disease; is a Meier-Gorlin syndrome
Evidence codes: IEA electronic annotation

Associated genes (1):
- Mcm5 (minichromosome maintenance complex component 5): implicated via orthology, IEA based on MCM5 (Hsa)
